Regulon: SMB binding targets (part 1 of 3)
Species: Arabidopsis thaliana
Database: Plant Cistrome DAP-seq (O'Malley et al. 2016)
Family: NAC
Product: NAC (No Apical Meristem) domain transcriptional regulator superfamily protein
GEO sample: GSM1925595
Assay: DAP-seq on PCR-amplified, unmethylated leaf genomic DNA
Peaks: 23913
Target rule: peak summit from 1,000 bp upstream to 200 bp downstream of the gene start

Genes with a peak near their start (6620):
AT1G63560, HVA22A, AT4G08640, BG5, AT2G02026, DYT1, FRO7, AT3G56320, PHT1;9, ASAT1, AT5G13500, GSA2, AT3G09550, B160, AT4G25580, AT3G07025, AT5G51740, AT2G32820, AT1G12540, DOF4.7, AT5G37860, AT2G37200, AT5G54930, ZCF125, ABCB25,
AT2G12646, SAD2, AT1G20520, RCI2A, KCS6, ATRER1A, AT5G06190, WOX7, AT3G45730, AT1G16500, AT2G42290, U6-26, AT1G23810, AT1G02650, PUB25, NIC3, RUXF, AT1G78890, SNRK2.9, FUS12, AT5G41740, NRPB6B, EXO70H6, AT3G46750, AT5G55060,
AT2G29360, AT5G48205, AT1G03545, E13L3, CYP714A1, RGS1, HVA22J, RBL4, EMB2773, PLIM2b, NPGR1, AT4G10010, AN, AT4G12065, AT1G75600, LAC7, AT5G32597, AT5G05370, AT2G05420, AT1G51840, AT1G77560, AT5G55150, AT4G21366, ETR1, AT3G25120,
AT5G66050, AT3G18120, AT4G34730, AT1G53025, AT3G49668, AT2G25780, TRM14, AT5G20885, AT1G68420, PRMT6, AT1G09794, CID4, AT3G48840, SCPL45, AT3G60110, AT1G59885, CYP71A23, AT2G31345, AT2G03310, AT3G23175, AT4G32970, RRP41, AT4G33920, RLP15, AT3G50350,
GATA14, TIN1, AT3G29636, AT4G26170, AT4G01335, AT5G07571, PHYE, AT1G77330, AT3G29230, AT1G24575, AT4G28330, AT1G70110, CDC20.4, XXT4, AT4G02000, AT5G38390, AT5G47455, AT1G47885, AT1G29110, AT2G03460, AT5G06930, AT3G42950, AT5G48730, AT1G06090, AT5G64090,
AT4G21700, AT5G02590, AT4G00530, AT3G59170, PVA12, AT5G61880, PFK6, AT2G37660, GLB3, AT2G44130, CYP71B38, IBH1, XYP1, ATTPPA, SOT7, AT5G22700, PUM19, AT3G20220, AT1G23052, AT2G10560, AT3G25573, AT1G26270, OPR2, AT5G59230, LpxB,
AT1G10190, AT1G23830, CHX6A, AT2G20835, AT3G56510, AT5G60520, AT4G03250, iPGAM2, AT5G46640, DIS1, AT3G61960, TRM5, AT1G22651, WDL1, AT2G43280, AT2G33200, AT5G16090, AT1G11270, AT5G15690, SYP81, AT5G19580, AT2G41800, AT3G60810, AT1G71410, RPT5A,
AT2G25740, AT1G79470, EIF4A1, AT3G49420, CMT2, FHY1, APTX, AT3G21300, AT3G51730, KT2/3, HEXO3, RPL24A, ENODL4, CAT9, AT5G48560, AT2G03810, AT4G13263, AT1G05080, MMD1, AT2G29220, SAG12, NSP5, PPa5, AT1G59453, AT3G10320,
AT5G25800, CHX3, AT4G10507, REV7, UMAMIT20, AT1G65150, AT2G20805, AT1G11970, AT1G58602, AT5G01590, HR2, AT2G43890, AT4G24170, GPAT5, AT3G05900, AT3G63270, HIS4, AT3G19790, AT1G10090, ChiC, IQD10, AT5G18470, AT1G58055, AT5G67540, AT1G27100,
AT5G18800, AT3G58820, SUS6, AT4G03130, AT5G04350, ATL4H, AT5G48940, AT3G29630, AT2G15130, AT4G38260, AT3G05936, AT3G45990, AT1G71740, AT3G44450, AT2G15128, ALDH3H1, MSRB8, AT4G24231, AT3G01630, AT2G21510, PUP6, UCP3, AT3G25590, AT1G15860, AT2G29180,
AT5G25590, AT3G07730, HWI1, XIF, AT3G26820, AT5G67140, LCR60, AT4G22305, PHS2, AT3G62270, AT2G32710, COAD, RABA2c, AT4G35670, AT5G04160, SPP2, AT5G55860, ASL15, AT5G48130, AT5G40690, AT1G64130, AT4G13500, AT4G32785, AT2G36710, HA8,
AT1G43630, PP2-B11, AT4G39360, AT4G25890, AT1G11240, RIC4, DUO3, CSN5A, AT2G17170, TET16, GLR3.5, AtPOT1a, RALFL24, GAD5, AT4G22290, AT5G54760, AT2G38570, AT4G23635, AT2G42247, AT3G20150, UMAMIT7, AT4G14100, AT1G61420, AT2G45010, AT1G52490,
AT4G25180, EMB2271, EXPB2, AT3G27590, AT2G30220, BPA1, AT1G01540, OPT6, HEC1, AT3G62920, AT3G24240, AT3G19900, PLSP1, AT1G55830, AT3G13845, AT2G14635, AT3G19235, AT1G65120, AT2G39782, AT4G28460, AT2G20590, CIPK13, AT4G35335, AT5G60370, AT4G37820,
LAC5, AT1G35420, AT5G05020, MIR399c, ERH3, AT1G21395, HB-1, AT5G18970, AT1G44830, SMP1, AT1G52315, AT5G54865, AT1G09150, AT5G55330, HEMA2, RPL, AT5G01740, RALFL32, PCR11, TRM82, AT3G12540, FTA, AT4G08176, AT2G38100, AT4G11700,
AT5G12300, AT4G17700, WRKY75, AT5G14690, FY, AT5G19350, AT3G06460, AT1G74360, AT1G64920, RPD1, PYK10, AT5G36260, IRX1, AT2G38150, NDL2, RUG3, AT3G26580, ROPGEF10, AT5G49560, AT5G14730, AT5G57730, DAA1, RBE, AT2G21360, AT4G11210,
AT5G44005, AT3G08670, BGLU11, AT2G02660, AT5G33370, MCCA, AT5G36080, AT1G03620, PP2-B8, AT2G03790, SNI1, AT4G17565, DIN10, AT2G32905, NAPRT1, CESA4, GLE1, ERD9, MES1, TMN7, AT2G27740, PUB17, AT1G04500, AT4G10330, AT2G38580,
MTP11, CPK20, ABC4, CYCA3;3, AT4G38560, AT4G34415, AT3G60800, SKL1, AT4G24700, AT1G68470, OPT5, AT1G04720, AT1G04380, PMR6, AT4G25780, AT1G80720, AT3G62730, AT1G32690, AT1G71280, AT2G32070, AT1G30020, AT3G45740, AT3G08740, AT3G45850, AT4G28706,
AT5G61510, AT4G03965, CSLB02, AT5G10650, AT5G35737, AT1G10800, AT3G20170, HAF2, AT2G19300, AT2G29020, AT1G73655, eIF6B, AT5G59060, AT3G15240, GORK, GSTU18, AT4G30040, OTP86, GGT2, GH9B5, AT5G66180, AT3G53650, MYB79, AT3G23370, AT1G63510,
AT1G51210, AT5G17847, GAUT14, AT4G16190, AT5G51630, AT4G33900, TAP38, AGP20, ACT11, AT4G38010, EMB2756, SnRK1.3, AT2G30270, MIR171c, IMPA-9, CHX14, AT4G35710, AT1G52325, MIR847, AT1G55240, AT2G35945, AT3G17770, AT3G48210, AT2G43480, AT3G49925,
AT1G66930, AT1G68700, AT5G06220, FRL1, AT3G17626, HAC2, AT4G04972, AT5G64220, AT1G03510, AT5G41170, WRKY21, ACLB-2, AT3G56590, TRZ1, QPT, G3Pp1, AT3G06920, AT1G06750, AT1G63300, AT5G59960, NSL1, AT1G52618, FTSH8, AT5G14500, AT3G54804,
AT1G69630, AT1G47680, AT2G45530, AT2G15670, DIN9, AT3G10680, AT2G41150, AMY2, AT1G70782, AT3G19615, AT4G09587, AT2G37670, UNE12, FRD3, AT1G03280, AT4G23360, PHT4;6, AT1G42480, ECH2, CYP706A3, AT4G22110, SNF7.1, AT5G16120, ABCI16, AT5G08560,
SPL5, AT5G45000, CIPK17, AT1G62220, DUF6, AT5G07810, AT5G52990, AT4G11590, AT5G53700, AT3G14855, ATBETAFRUCT4, EMB2758, PARG2, ST4B, AT5G24940, AT3G49051, FKBP13, AT5G19150, AT1G50100, AT1G53930, AT4G18230, FAB1C, GGPS4, AT1G03365, MYB119,
NAC052, U1A, RLP12, AT5G27560, YUC7, ARO3, AT1G49832, SLK3, AT2G26440, AT1G11100, AT5G65030, PWD, AT3G20978, AT4G09070, AT3G52330, CPK25, IPP2, AT1G50470, SULTR4;1, AT1G48390, TRM25, AT3G51450, EXPA16, SPT1, AT1G11510,
AT5G66390, AT1G23840, AT1G12990, AT2G27090, AT1G76250, GTE3, AT3G58860, PEX3, AT3G24840, MES19, AT5G24820, NPC4, AT3G61389, AT3G27680, AT3G45965, AT3G57800, AT2G34890, AT3G59765, AT5G03360, AT4G39838, MNP, CTF18, RPN12a, AT4G10210, AT1G60750,
AT3G13430, PMDH2, AT5G38850, AT5G23180, PAP28, AT1G56670, WAK3, AT1G44180, AT5G16360, CYSA, AT1G27480, AT1G50970, AT5G39480, AT4G04340, AT5G40680, HOS3-1, AT3G51690, IAA31, AT2G16018, AT1G15230, MC6, AT2G42170, AT3G28580, ARF9, AT1G57565,
AT5G18220, AT1G34070, AT2G07213, AT3G20655, AT1G75280, AT5G49780, AT5G14560, AT1G53705, AT3G45530, AT5G37650, MPK4, AT2G32850, CYP86A2, AGL86, AT5G08315, AT1G53010, CBL7, GALK, AT3G63360, ASD2, AT1G34350, AT3G61290, AT3G01513, AT1G30830, NIC2,
AT1G07450, AGL8, AT3G25011, ACYB-2, ILL5, AT3G52460, AGP14, SPS1F, AT1G19170, AT3G24210, PAHX, AT5G64780, AT4G34215, AT1G51400, AT5G41490, DBE1, THA1, AT2G35070, TMN6, AT1G30910, AT1G19190, AT3G49320, AT1G50440, AT2G29820, JRG21,
MUTE, AT5G55893, CAX6, AT4G36988, RBL2, AT1G52430, AT5G19290, AT5G51190, AT5G25585, AT5G61190, PAO3, LSM8, AT3G50620, HDA9, AT2G01300, AT5G24180, AT5G53650, ADS1, AT5G23710, AT2G13272, AT2G18360, AT5G26114, DXPS1, AT3G19230, AT1G76350,
TRN2, AT3G11510, AT3G19330, AT1G62770, PAB4, GBF2, AT5G54410, SK15, AT3G01060, AT5G37920, AT1G80245, AT5G24880, ABCA3, NAC032, CID12, AT5G24879, AT5G20660, AT1G20750, AT2G34990, AT5G24010, AT2G43030, AT2G23348, AT3G58280, HIR1, AT1G35350,
AT1G30760, DAR5, RHD4, AT1G49560, AT1G72900, AT3G25430, AT5G18920, CID7, ERF9, AT5G66790, AT1G24430, AT3G23060, CYP71B9, AT5G48460, AT5G52390, AT3G18235, AT2G37800, RHS19, AT5G24790, AT4G30310, KLCR1, ETFQO, AT3G03852, AGD8, AT5G35640,
AT5G49280, AT5G15570, SNRK2.10, AT4G29630, RGP3, AT2G38350, SNRK2.5, AT1G57760, CRL, ATG8E, AT1G69485, AT1G35330, AT3G16680, AT1G75290, LSU4, RAB18, AT2G16050, RMR1, TIL, AT4G02480, AT1G78620, AT5G67430, AT4G36808, RPS5, AT2G34750,
AT5G37220, UPL5, VPS9B, AT5G53360, AT3G13820, AT5G46115, BIP2, UNE14, AT3G52620, TET14, AT4G18810, AT1G48060, ORP4B, AT5G56560, AT3G63050, AT4G21570, AT1G19320, AT3G50550, AT5G47590, CDPK9, AT1G15450, CSLB03, GUT15, AT1G70000, TDX,
ABCG2, CYP71B2, PERK11, WAK5, AT4G28450, ALF5, AT1G73320, AT5G24680, AT1G65080, CESA5, MOP10, DOF4.3, ABAP1, TBL36, GC1, AT4G31530, AT2G04850, PRA1.B4, AT3G14510, AT1G18980, GH9B16, Hsp70-2, AT1G73760, CESA1, AGL51,
ATATH8, ANNAT8, BRIZ1, AT3G09760, AT3G07080, AT3G58340, AT5G20940, AT4G00234, TPR8, SUT2, UBQ11, AT4G13200, PHT1;8, AT5G40070, AT1G52870, AT4G34560, AT3G59480, AT3G01570, FHIT, RWA3, AT4G26055, AT1G66820, PBL1, TSO1, AT4G14615,
AT2G42360, CES101, AT3G59200, AT1G53366, IRX14, AT5G25470, AT4G32930, HON4, TED6, AT1G12850, AT1G52220, VSR5, RLP36, AT5G16420, AT3G46260, AT5G10210, AT1G66420, IRX14-L, AT3G27090, BGAL9, AT5G11930, AT4G08351, AT1G11200, AT1G77790, AT4G40085,
AT5G38000, VATG3, AT3G45320, AT5G46850, NBP35, IQD20, AT1G54230, IMPA-1, AT2G36600, ABCC13, MIR172e, AT1G19620, AT3G13030, AT1G17910, AT5G40400, CM3, AT5G24000, PSF2, AT1G21738, AT5G05230, EC1.2, AT4G05260, AT4G24970, AT1G76590, AT4G05430,
AT3G06780, SAUR21, SPHK2, MMH-1, MAN1, ATG18B, AT2G25735, XTR6, AT3G16510, AT3G57790, AT5G15050, AT5G58840, AT1G63540, AT1G71015, AT3G26782, BPS3, AT5G16285, SAUR15, AT1G20530, APG8A, MIR166a, ARABIDILLO-1, AGP21, AT4G16180, iqd17,
AT1G47570, AT3G11760, AT3G48510, AT3G13740, AT1G52650, GRP5, AT4G00590, AT5G65180, AT1G63360, AT3G27110, Phox4, AT3G01800, AT5G42223, AT1G06645, NF-YB8, ASG2, AT5G26250, LCR, AT1G07550, HDR, AT1G76980, AT5G17090, ROPGEF8, AT1G65250, AT2G24410,
AT2G26850, AT3G51632, AT2G25482, AT3G20460, EDA36, AT1G79570, AT5G27010, ATB BETA, DELTA-OAT, DREB19, GRXS13, BXL2, AT2G07673, SRO1, EXPA7, AT2G45434, ENODL16, EXO70H3, AT1G26650, AT2G01600, NHX6, AT4G38870, AT3G59070, RNR2A, NAC070,
AT4G30320, AT5G62340, AT3G47070, AT5G48040, AT3G51360, CXXS2, AT1G23460, AT4G03590, AT5G20600, UMAMIT27, AT5G39470, AT4G17420, AT4G08160, AT4G30662, AT4G15150, HLS1, AT4G20325, AT5G53380, AT3G23270, AT2G42760, AT1G14250, DET1, AT2G34230, AT5G15750, AT5G60530,
RPK2, MBD3, AT2G24380, AT4G26880, WRNEXO, AT4G16050, AT2G47390, KCS10, AT5G46460, RBL1, AT1G03660, AT5G48200, AT5G61340, NAC004, OXS3, AT4G13000, AT2G21630, RFC3, AT1G30440, UGD2, ST2B, AT2G32500, WRKY20, AT2G21570, NACA3,
AT4G03120, TRM34, AT5G44565, AT1G29580, LZF1, SCRL27, CFM3A, AT5G06450, AT1G14970, AZI1, RK1, GSTF4, FDH, ERD7, CYP706A4, MES17, AT5G52780, DPA4, AT2G03580, ATL9, AT2G39360, AT5G05250, emb2731, HSFA3, CRT1b,
TAS1A, FNR1, ACS7, AT2G17630, AT4G19360, MOL1, GBSS1, AFP2, CRK27, SDRB, AT3G50910, PETE1, AT4G33550, AT1G01390, AT5G67455, AT5G27920, AT1G21470, UGT71C2, AT1G17615, AT1G62981, AT5G10770, MCM5, AT3G19940, AT5G61890, BAC2,
AT2G32380, AT1G17620, CYCD1;1, BAG1, AT1G30920, ADF6, AT3G52520, TOM22-I, ALG10, AT5G05945, MKK8, AT5G49320, AT1G77150, AT2G28570, AT5G48440, PROPEP5, AT2G18721, AT5G38240, AT2G01400, AT1G15810, AT1G26916, TET13, DRP4A, GNL1, PP2C5,
AT5G53020, BBX9, AT5G08110, AT1G70640, AT4G08360, Tic20-IV, AT3G27390, AT2G40530, AT4G18090, SCAB1, AT2G31335, AT4G20860, AT1G32470, WIH3, AtSec20, LBD5, AT4G18501, AT5G58390, AT1G32760, AT5G56820, AT5G01260, AT5G11490, AT1G69470, AT5G26080, AT4G36515,
AT4G22250, AT1G10340, AT2G46620, AT3G58450, AT5G49990, AT5G48020, AT2G28040, RCI2B, AT5G57270, MIR844, MYB83, AT3G03845, HAE, AT1G49180, MEE13, MIR160c, AT1G23270, RAB28, ZIP8, TY1, AT1G29640, AT3G04650, AT5G03905, AT2G23390, AT5G02610,
AT1G47920, AT2G28810, AT4G17080, NTMC2T5.1, EXLA1, COBL10, AT1G14688, SOT12, AT1G30130, LTP5, AT5G18160, CRK7, ECT8, AT2G28605, AT5G10130, AT3G06240, AT3G22440, AT4G05494, RHA2A, AT4G02005, AT4G16745, AT5G47030, AT3G48020, AT2G30984, AT4G24430,
AT1G19740, NHD1, DTX35, AT3G58270, AT4G28200, AT2G27720, TBP1, SYP61, BTI2, SPDS1, AT1G43010, GRXC1, AT3G53400, ENODL6, LUL2, OTP85, AT5G39870, AT1G09245, MAC5B, AT1G72645, AT1G10790, AT4G30240, G3Pp2, AT1G61200, AT5G44345,
AT5G26300, AT1G58245, AT1G47578, CRK6, AT2G03250, GAUT9, MES10, SCRL23, AT5G39430, AT1G10490, NFD5, SNX2b, AT1G13160, AT1G79240, AT3G27027, AT1G36980, GGPS2, AT3G56140, AT5G65005, AT3G10090, AT3G29033, APL, AT4G11560, RER1B, BI1,
PDE247, DSEL, SAUR26, RPT5B, AT5G58820, AT1G77730, MIR870, AT2G28770, CPK29, AT3G10580, AT3G25490, AT3G16880, AT1G74620, AT1G31750, AT3G05130, PLT2, emb2444, AT3G13940, AT5G67340, ZF2, BEL10, AT5G66070, AT4G01671, VAB2, AT3G29635,
AT4G38350, AT1G71695, AT3G48550, AT1G74410, AT2G24420, RS2Z32, SDP1-LIKE, WUS, AT5G51830, AT4G12750, CIPK3, AT1G53070, AT1G29660, ASG3, AT2G20720, AT4G30830, AT5G03810, AT5G22660, GAMT1, AT5G27967, EMB3113, CUL3B, KINESIN-13A, AT2G42920, EMB3123,
SETH5, SHM7, LAP3, AT3G03040, AT3G13600, AT1G52330, TAS3, G4, AT5G55830, AT2G33855, AT1G80250, AT4G38640, AT3G57460, AT1G55680, MYB97, AT4G33170, AT1G31250, AT2G45940, scpl29, RLP27, AT1G57770, ML3, ETG1, AT3G60560, AT3G46890,
AT5G39230, AT2G40860, UGT85A4, AT2G28600, AT2G23370, CPK16, AT3G43430, AT4G28160, AT2G20360, AT2G41770, FAP1, RKP, AT5G37460, IQD23, AT4G35025, AT5G48657, EXO70H4, AT4G28140, RABG3E, AT3G23245, AT3G27200, DGAT2, CUL3, AT2G29670, AT4G13965,
EIR1, AT3G44150, 5-FCL, AT1G16770, AT5G51530, BHLH92, XTH26, FAR7, AT3G11740, AT2G26695, AT1G12030, HB-7, AT5G12270, LCR41, AT1G48325, AT1G03020, LCR76, AT2G41590, AT1G31990, ESK1, PUX4, AT2G39870, MRPL11, AT2G23400, AT1G59690,
AT3G29130, AT1G10690, AT3G03626, AL7, AT1G53023, GSTF12, AT1G60700, AT3G06830, AT4G40030, 5PTase12, EMB3142, AT2G41950, GPP1, AT1G65710, AT3G01085, NRT1.7, AT5G65305, AT3G21120, AT2G20515, AT4G12115, AT1G52200, SRP2, BETA-OHASE 1, AT1G62530, AT2G44940,
AT3G16780, AT5G42210, SRF8, AT3G03460, GSTU22, ATI1, AT1G32910, CAX1, AT1G67270, AT1G54890, AT5G27310, HTA6, CF9, ACP4, AT1G03320, NSP3, AT3G61300, EXO70D1, NACA5, AT1G29200, VOZ2, NYC1, AT1G70390, AT4G23350, VIM5,
AT5G62970, AT3G17350, AT4G03175, AT3G44765, ATXR2, DEG3, AT3G13500, AT3G42050, AT4G30020, AT1G70650, AT4G17780, AT5G60335, CYP72A8, RAC10, ARPC3, AT1G13570, UBP11, AT3G63380, PDX1.2, SCPL51, AT3G48400, AT4G02850, ARL, AT4G37860, AT1G52680,
AT4G19006, AT1G27690, AT4G01140, AT5G51180, CLL1, AT5G05910, AT4G18425, AT4G02140, AGC1.5, AT4G39345, URH1, AT1G35880, RECA3, AT3G28900, AT3G23900, AT3G22700, AT4G08670, AT4G16790, AT3G49300, AT1G32020, AT5G22850, AUD1, CPL1, TBL43, EXPA12,
AT4G36680, ABIL1, INP1, AT5G40180, AT1G03502, DAR7, MYB76, MPK7, IQD25, KCS19, ACT12, AT2G39865, RABA4D, AT5G38760, OFP9, AT3G06770, KNAT2, AT3G48450, AT4G22470, AT5G28190, EXPA10, AT1G74010, AT5G15940, ARA12, AT2G05330,
AT1G11572, CW14, AT1G09820, KOB1, IQD18, AGL78, AT4G11580, NF-YB1, AT3G05460, AT4G24030, AT5G51160, CYP76C2, EMB1674, ZPR2, AT4G17760, LTL1, AT1G50530, AT3G18900, RLP1, AT1G71290, AT4G08555, ILR1, AT2G19660, AT1G11660, AT3G45851,
AT3G49730, AT1G26890, AT4G02870, AT1G31935, AT4G17990, AT1G55450, AT3G48600, AT5G16300, AT3G51265, RAP2.4, AT5G11027, AGL96, AT1G01630, AT1G04501, AT3G14170, GSK1, HB30, CYP71B13, AT1G10530, AT5G19060, AT1G65110, ERO1, AT2G34300, SS4, GASA6,
AT2G43745, BGAL4, AT3G21790, AT5G17250, NAF1, AT4G29548, AT3G26010, CDG1, TON1A, AT5G28320, AT5G44450, DWA2, ANNAT1, AT3G12860, AT3G17530, AT5G03668, AT1G27110, BUB3.1, AGL41, AT1G64330, AT3G18680, CYP71B4, ATHSRP54A, AT1G22850, AT4G23460,
URH2, AT2G41480, AT1G21340, AT3G12950, AT4G31265, AT1G72230, AT1G57600, AT1G75640, RGTA2, AT2G42970, AT1G78520, UBQ12, AT5G04170, AT5G65240, MAP65-9, EDA14, AT1G67856, PDE327, AT3G07273, AT1G27470, AT1G01725, BUB3.2, AT2G42470, AT1G57720, AT1G19390,
NYE1, AT3G11405, PHI-1, UGE2, HMA2, AT2G44390, UBP6, AT3G19240, ACP1, AT3G47920, AT1G62820, CEP1, ARI12, AT3G24030, GLYI8, EDA9, LBD14, RID2, AT5G44550, AT3G15630, AT2G29263, UPI, AT4G04315, AT1G11800, AT3G01472,
AT5G42570, MEE49, AT5G40490, CP12-2, AT5G08340, AT3G51238, BIG, GK-1, AT5G39010, AT1G80520, SCL33, AT3G25200, AT3G61320, NDP1, AT1G53370, AT4G00780, AT4G08280, AT2G16890, PAP18, AT1G79030, OPT4, AT1G73900, AT5G57970, MTM1, OVA5,
AT3G51760, VAB3, AT1G23560, AT2G45590, GSL04, APK2A, SPO11-2, CRK16, AT3G52830, CCD8, ROT3, AT3G01316, AT3G24614, AT1G69523, AT1G70420, AT5G54940, TOR1, AT2G30840, CYCD7;1, AT4G14190, AT4G34780, RLP34, AT3G06950, AT1G01453, KEA5,
AT3G57960, AT1G69990, AT2G42975, HCF106, AT1G13370, LOS4, AT2G21200, AT5G67040, DYW1, AT1G05310, AT3G01202, AT2G36500, EDD1, HAC12, AT4G36190, PEI1, AT5G02970, AT5G63063, AT3G01430, AT3G11285, AT1G74910, JASON, AT3G50030, AT2G39750, CHX17,
AT2G19310, AT4G20820, AT5G57345, AT5G20160, AT3G45830, AT1G28000, AT4G05060, AT2G18890, ARL1, TAT3, BGAL12, BLT, NMT1, AT3G50190, UGT76D1, AT4G20200, AT5G44690, AT5G44562, AT5G22190, WRKY22, DIS2, MIR848, AT4G16410, emb1473, SMAP2,
GALS2, AT4G27700, AT1G05330, AT5G40960, AT2G41410, AT5G51110, PAP1, ASML2, AT5G48750, AT1G73710, AT3G05060, AT1G77550, AT5G19880, AT3G49480, LUT2, AT5G36240, AT1G60340, AT1G50000, AT4G18180, AT1G05085, AT5G56452, NRPD7, AT3G60780, ARI14, GlcNAc1pUT2,
SPL14, AT1G60240, AT3G16600, UXS3, AT3G31068, IPMI2, AT1G45240, SBTI1.1, ROPGEF1, MUR3, AT5G64910, AT5G02090, IQD5, AT1G25300, HIR2, CID6, AT5G11830, AT1G78210, TTL3, AT1G13640, AT3G51580, AT2G18465, AT5G13610, DGS1, AT2G45990,
PCK2, AT1G17300, AT1G06650, AT1G02330, ATHB13, AT2G44370, RLP48, NAC041, AT3G45210, PAP9, AT1G55040, AT2G44580, AT2G17740, AT1G74330, AT5G23550, AT1G73380, AT3G15610, CYP704A1, MYB31, RBOHB, FBH4, AT5G07090, EMB3137, AT2G25737, ROPGEF5,
TSB2, AT5G48510, AT4G36470, AT4G38860, SQS2, RLM1, RMA1, AT5G24510, HUB2, AT4G36791, AT1G26400, AT5G05510, AT1G34060, AT5G58595, AT5G53670, BAS, SCY1, BME3, AT5G24570, LECRKA4.1, AT1G20180, AT4G08395, AT1G08340, RBL, AT1G27990,
AT1G64107, AT3G45040, ABCG27, AT3G01324, ABI2, AT1G71250, NAC028, PLDALPHA3, AT4G12735, PEX10, JAZ8, AT1G63720, AT1G70630, WRKY17, CERK1, AR401, AT3G01560, AT2G15240, PERK10, AT4G03290, AT1G17630, AGP2, AT1G11684, AT3G57000, AT1G29025,
AT5G25475, sks18, AT4G21660, AT5G47180, AT2G47890, AT5G23280, AT1G29418, AT4G37022, AKR4C8, BAM1, TAF7, CYP96A4, AT4G34360, AT5G57960, CKA2, AT1G54720, GNA1, GUS2, AT3G28610, CKL6, AT1G53660, AT4G33400, AT1G21660, AT4G04614, AT4G14600,
AT5G13845, AT1G20070, DPB, AT4G30350, AT1G14240, IRX6, AT3G07900, SEC, AT2G17710, AT3G05450, AT1G69252, PLA2-GAMMA, AT5G17730, AT4G21240, AT3G45220, AT2G30930, AHA10, ABCB11, AT1G02830, AT3G58210, CBL8, AT2G16592, WAG1, AT5G17670, AT3G44780,
DEP, AT3G59840, AT4G17210, AT1G33290, HMGB1, AT3G14431, AT1G19310, AT4G01030, AT4G00600, APG3, CKB3, PRA1.B3, NAC011, IAA18, AT1G49280, AT5G48780, MAMI, AT1G52825, AT5G25530, AT5G40040, AT5G19900, ELC-Like, ATFP8, ALIS1, AT5G17840,
AT3G16210, CAX7, MIR156h, CDC20.1, AT2G14110, AT5G03390, AT1G53820, AT3G24542, AT3G49970, STM, AT5G18661, AT2G27130, KEA1, RGLG4, PUP3, AT3G15055, AT2G29870, AT2G19920, AT4G13440, AT4G22840, AT4G09647, AT4G00700, AT3G29431, DWA3, UGT73B3,
TCP24, AT2G41451, AT5G47440, HB27, AT5G24810, TDR1, AT4G00305, XTH11, AT2G19090, AT5G64460, AT2G21230, AT4G39700, RFC1, AT1G20920, AT1G12320, PDS1, AT1G52990, AT3G45400, AT2G21680, AT1G78990, AT3G55190, AT1G80850, GCL2, AT5G46530, AT3G13780,
AT3G04990, PP2-B1, AT4G13210, AT5G17380, AT5G53220, MEE69, VPS45, AT2G45315, WAKL1, SMB, AT2G48080, AAE15, AT2G43220, PR1, HA7, AT2G25052, AT1G75860, AT4G16380, AOX1C, CAO, AT5G59613, AT3G17370, CSD3, AT1G72590, AT4G26810,
UGT73C2, DREB2C, AT2G31862, AT1G03720, AT1G49210, Phox3, AT2G36261, PIRL5, AT3G52350, AT4G11570, AT1G66510, AT1G07190, AT1G20100, MBD9, AT4G39530, AT5G54030, IRT3, AT1G34560, CLE18, AT2G45360, AT3G06145, AT3G56050, AT1G26720, MCCB, DGAT3,
AT3G15359, AT1G58170, MFP2, DOX1, AT1G34420, AT5G41750, ZFP8, AT3G44760, AT2G04300, AT4G17830, IQD3, PRPL11, AT1G24600, AT3G05470, AT3G11773, AT1G76360, AT1G80040, AT1G21790, CYP96A15, AT3G28950, LHY, AT1G53640, AT2G20760, AT1G48230, AT1G13750,
AT3G11310, AT4G03505, AT3G62820, AT4G30630, AT5G55530, AT3G15534, ARFD1A, RLK1, AT3G49190, SNRK2-8, AT5G18090, AT2G19410, AT3G53890, AT3G50210, AT5G57080, AT5G66910, AT3G26540, AT2G30925, SEP4, AT1G78150, AT3G11385, AT5G40470, DHNAT1, AT3G18280, AT4G24025,
AT4G35905, AT4G29250, AT5G05795, LCR75, AT5G59170, AT4G25090, AT2G14378, AT1G63750, MAP1B, CRK26, AT5G23750, PKS2, DAD2, GT2, EMB3135, AT5G47510, EDA12, LUL4, AT1G08400, AT1G61400, AT5G14470, AT5G67610, AT5G54062, AT1G23510, AT3G59270,
NF-YC13, AT2G18720, AT2G31410, AT3G27770, AT4G13710, AT4G13840, AT5G27850, Tic62, AT3G19508, AT4G28290, HB24, ACX2, SPPL2, OFP3, AT1G26795, UMAMIT16-psi, AT1G78420, AT1G15590, RHA1B, CYP96A14P, AT2G36854, CAN, AT4G29530, AT2G21480, AGL67,
AT5G42203, AT5G19570, RLP20, AT5G40510, AT5G51360, AT3G28956, AT5G45020, AT4G16490, AT5G05790, ATBET12, VPS24.1, SHB1, BHLH100, CYP709B3, AT4G04957, AT1G28400, AT3G23960, IRX9, GASA2, AT3G48070, LHCA2, AT1G55805, GH9C3, AT1G54410, AT5G60140,
SKIP6, THH1, RNS3, AT2G39850, ORA59, AT3G01572, AT5G40640, AT5G24870, AT4G25740, AT5G65274, AT4G00752, MYB26, AT1G49110, NAKR1, AT1G50020, AT3G10750, MYB2, RTFL10, BSK8, PAP85, AT5G46660, CCL, AT5G39390, AT2G21760, AT5G51570,
AT3G23605, CRY2, AMT1;3, AT3G63003, LEA14, AT3G24615, AT5G48500, AT2G04920, MIR172c, UMAMIT22, AT5G07340, AT3G61540, AT2G46190, AT3G04590, ATMAP65-6, MPK20, RR20, AT4G16610, AT1G65560, AT3G59330, AT4G01703, AT4G01915, AT4G39955, AT5G57610, BCS1,
AT4G25845, SCPL49, PEPC1, LON4, AT4G07950, CYL1, AT3G18170, AT3G50400, BBX32, AT1G08125, AT3G48344, MIR169b, AT2G10260, FBA8, AT5G09290, AT3G60080, PANC, AT1G54380, HCF173, RHB1A, AT1G26200, MEB1, AT1G21780, AT2G05803, BCA5,
CRN, AT5G61590, AT5G55110, NRPD2B, AT3G52561, AT1G55070, AT1G02952, AT5G16070, AT5G63168, HT1, STP12, AT5G18030, VDD, AT1G62150, AT4G26450, AT5G55840, SUC5, DRH1, AT5G41110, CYP83B1, AT4G36510, AT2G32970, AT3G20200, YUC4, AT5G13225
